Organism: Candida dubliniensis CD36
Source: Gene Ontology annotations
Aspect: molecular function
Evidence codes: IEA electronic annotation

Genes annotated directly (2):
- SBP1 (Sbp1p): enables, IEA
- TEN1 (Ten1p): enables, IEA

GO term: single-stranded telomeric DNA binding
Binding to single-stranded telomere-associated DNA.
Identifier: GO:0043047
Synonyms: telomeric ssDNA binding
Parent terms: is a telomeric repeat DNA binding; is a sequence-specific single stranded DNA binding
